GO term: negative regulation of transforming growth factor beta2 production
Species: Sus scrofa
Database: Gene Ontology annotations
Description: Any process that stops, prevents, or reduces the frequency, rate, or extent of production of transforming growth factor-beta2.
Identifier: GO:0032912
Synonyms: down regulation of transforming growth factor-beta2 production; down-regulation of transforming growth factor-beta2 production; downregulation of transforming growth factor-beta2 production; negative regulation of TGF-B2 production; negative regulation of TGFB2 production; negative regulation of transforming growth factor-beta2 production
Parent terms: is a regulation of transforming growth factor beta2 production; is a negative regulation of transforming growth factor beta production
Regulates: negatively regulates transforming growth factor beta2 production
Aspect: biological process
Evidence codes: IEA electronic annotation

Genes annotated directly (1):
- GATA6 (GATA binding protein 6): involved in, IEA
